# color blindness

Organism: Homo sapiens
Source: DISEASES (Jensen lab), knowledge channel; confidence from 1 to 5

A blindness that is characterized by the inability or decreased ability to see color, or perceive color differences, under normal lighting conditions.

Genes annotated directly: confidence 5, MedlinePlus (9):
- ATF6 (activating transcription factor 6)
- CNGA3 (cyclic nucleotide gated channel subunit alpha 3)
- CNGB3 (cyclic nucleotide gated channel subunit beta 3)
- GNAT2 (G protein subunit alpha transducin 2)
- OPN1LW (opsin 1, long wave sensitive)
- OPN1MW (opsin 1, medium wave sensitive)
- OPN1SW (opsin 1, short wave sensitive)
- PDE6C (phosphodiesterase 6C)
- PDE6H (phosphodiesterase 6H)

Identifier: DOID:13399
Synonyms: color vision defect; color vision defects; color vision deficiency; colour blindnes; colour blindness; colour vision deficiency
Parent terms: is a blindness
Child terms with annotated genes: achromatopsia (6)
